Folate Metabolism
Rattus norvegicus, SMPDB, Enrichment Map gene sets

Identifier: SMP0000053
Note: members projected from human orthologs

Genes (10):
Mthfs, Ggh, Ftcd, Mthfd1, Slc46a1, Mthfd1l, Dhfr, Mthfd2, Mthfr, Mtfmt
